Organism: Rattus norvegicus
Source: Rat Genome Database disease ontology annotations
Evidence codes: ISO sequence orthology

Genes annotated directly (1):
- Tubb4b (tubulin, beta 4B class IVb): ISO from OMIM; ISO from ClinVar PMID:25741868

Disease: Leber congenital amaurosis with early-onset deafness
A sensory system disease characterized by early-onset and severe photoreceptor and cochlear cell loss that has material basis in heterozygous mutation in the TUBB4B gene on chromosome 9q34.3.
Identifier: DOID:0112240
Synonyms: LCAEOD; TUBB4B-related condition; TUBB4B-RELATED DISORDERS
Parent terms: is a autosomal dominant disease; is a Leber congenital amaurosis
